# SigM – Membrane Stress iModulon

Organism: Bacillus subtilis 168
Source: iModulonDB, dataset nicolas
Method: independent component analysis of an RNA expression compendium
Expression variance explained: 0.41%

Member genes:
- amj (BSU_04230): lipid II flippase [Intracellular trafficking and secretion]
- S155 (new_507739_508088): intergenic region
- S228 (new_696054_696194): 5'UTR of yebC
- yebC (BSU_06380): unknown [Cell wall/membrane/envelope biogenesis]
- S327 (new_1018497_1020028_c): intergenic region
- S408 (new_1226858_1226937): 5'UTR of yjbC
- yjbC (BSU_11490): unknown [Transcription]
- S409 (new_1227517_1227631): intergenic region
- S825 (new_2305261_2305347): 5'UTR of metA
- S843 (new_2339954_2340289): 5'UTR of recU
- ypbG (BSU_22980): unknown [Function unknown]
- S887 (new_2435947_2436044): 5'UTR of ypuA
- ypuA (BSU_23370): unknown [Function unknown]
- yqjL (BSU_23830): putative hydrolase [Function unknown]
- yrhH (BSU_27180): unknown
- S1023 (new_2778420_2778505_c): 5'UTR of yrhH
- radC (BSU_28040): probable DNA repair protein [Amino acid transport and metabolism]
- maf (BSU_28050): nucleotide pyrophosphatase [Cell cycle control and cell division]
- S1380 (new_3694080_3694200): 5'UTR of tagT
- bcrC (BSU_36530): undecaprenyl pyrophosphate phosphatase [Lipid transport and metabolism]
- S1469 (new_3913514_3913645_c): 5'UTR of rodA
- sasA (BSU_38480): (p)ppGpp synthetase [Function unknown]

Regulator: SigM
Function: General stress proteins, alarmones, lipid carriers and flippases, DNA repair, inhibition of septation. Contains many UTRs and some unknown proteins.
Category: Stress
Overlap with the known regulon: precision 95%, recall 16%
